Transcription factor: RBCK1 (RANBP2-type and C3HC4-type zinc finger containing 1)
Species: Homo sapiens
Database: ChEA3 tissue library, breast
Content: genes co-expressed with the factor in samples of this tissue

Co-expressed genes (300):
EPS8L1 RFNG TAFAZZIN PIGQ TMEM259 DGKQ PCED1A CLCN7 ZNF205 PTOV1 INF2 RHOT2 AP1G2 ENTPD6 RUSF1 CNKSR1 FASTK NPDC1 SHARPIN DPP7 ZNF865 SYVN1 CLASRP SLC75A1 SLC67A1
RHBDF1 LZTR1 WASHC1 SPPL2B SCAF1 MST1R NME3 APBB3 ANAPC2 FHIP2B RING1 ROGDI PICK1 SLC38A10 AKAP17A CEP170B GSDMD TRABD ATG4B FAAH LMF2 WASH7P IDUA NAPRT LZTS2
TRIB3 ZBTB48 TP53I13 PIDD1 PNKP ENKD1 WDR24 ELMO3 RABEP2 NOXA1 ACAP3 SIX5 ENGASE HSF4 DMPK MIB2 EPS8L2 WASH3P PLXNB2 VPS9D1 ARSA SIGIRR TNK2 ZBTB7B RAB40C
MICALL2 IGSF8 PTPN23 SGSM3 C1orf159 IRF3 ZFTRAF1 PPP1R12C MZF1 PARP10 ATP13A1 POLRMT CD151 TSC2 AC138969.4 GAA DHX58 CAMTA2 SNAPC4 BCAM DNAJB2 ZNF213 ZNF316 EML3 FBXW5
PPP6R2 SLC39A13 SERINC2 ZC3H3 CAPN10 SYMPK TLE5 CHKB-CPT1B MED25 PRSS22 ZNF692 PLXNB1 CAMSAP3 TRMT2A FLYWCH1 SCAMP4 RHPN1 RNPEPL1 TMEM175 AGRN D2HGDH DVL1 ASCC2 TELO2 AKAP8L
YJU2B RNF31 PIP5K1C ZNF598 ARFGAP1 FAAP100 MYL5 METTL25B LEMD2 MAPK8IP3 ACADVL FAM156B LAMA5 OGFR TNFRSF14 LIME1 WBP1 ARVCF CHKB FZR1 FAM110A RASSF7 UCKL1 HDAC10 TEPSIN
HEXD STAT6 ATP13A2 TAF1C ZNF524 CNOT12 LMF1 SBNO2 ABCA7 CRELD1 SCRN2 DNAJC4 GLI4 KAT2A MBD6 USP20 PKD1 NISCH PGAP6 TCIRG1 GAK PPP1R16A SF3A2 IRF7 FAM193B
SLC25A28 BTBD2 CTBP1 LTBP3 MAN2C1 CSNK1G2 PPP1R13L SCAP PPP2R5B SNRNP70 GDI1 NAT9 ZFYVE27 AGAP6 PKD1P6 MOGS KIFC2 PLEKHH3 CAPN15 E4F1 NPIPA1 CRIP2 CPT1B GRAMD1A POLL
HGS FKBP8 SIRT6 MIIP ABHD17A INPPL1 BCL3 MYO18A TMEM150A ZMIZ2 TYK2 SHC2 LRCH4 SCO2 FAM234A TMEM129 WASH2P CENPT UBALD1 PLXNA3 AC093838.4 TBC1D17 INAFM1 CRACR2B TPCN1
HMG20B POFUT2 SSBP4 TUBGCP6 ZNF133 CCDC106 SHFL PTDSS2 PKP3 PPP1R37 MAFK ABCB8 B4GALNT4 PCBP4 INPP5E ARHGAP27 AGAP3 ZNF467 PWWP2B HDAC7 PIM3 CHPF B3GAT3 RAB11FIP3 NEURL4
TNRC18 HSF1 STX4 GPC1 CPTP GPS1 TECPR1 UBXN6 PILRB DHX34 GRK2 SLC25A29 SGSH TEAD3 PRR12 TMC4 BICDL2 RP11-274B21.3 ERF SLC12A7 CACFD1 SLC2A4RG MTA1 INTS11 FBXW4
ARRDC1 WDR90 TRAPPC14 PHRF1 RGL2 URGCP ZBTB17 INTS1 XAB2 SGSM2 FBRS PLD3 SLC49A3 GHDC STK25 NBEAL2 GMPPA SLC25A22 ANO8 MAPRE3 CCNL2 STRN4 KCTD13 DUS1L TMEM86B
